Organism: Homo sapiens
Source: Harmonizome dataset HMDB Metabolites of Enzymes
Set type: metabolite
Association: protein-metabolite associations by manual literature curation
Measurement: association by literature curation

Genes (9):
CYP17A1, HSD3B2, SLCO1B3, HSD3B1, SULT2B1, STS, SLC22A7, SLCO1B1, CYP7A1

Gene list: Dehydroepiandrosterone
An androstanoid that is androst-5-ene substituted by an beta-hydroxy group at position 3 and an oxo group at position 17. It is a naturally occurring steroid hormone produced by the adrenal glands. (Chemical Entities of Biological Interest Ontology, CHEBI_28689)
Link: http://www.hmdb.ca/metabolites/HMDB00077
